Organism: Homo sapiens
Source: Enrichr library Rummagene transcription factors
Set type: gene sets mined from supplementary tables of open-access papers
Resource: https://rummagene.com/

Genes (16):
IQUB PDIA4 WASF2 IRAK4 POP5 TEAD1 WDR26 FAT4 MAGI2 TIGAR TELO2 MTA3 HSDL2 TRAF3 NOP53 NLK

Gene list: PMC9520939-12864 2022 8893 MOESM2 ESM.xlsx-DEG PA CvM-Differentially Expressed Transcripts Plakortis Angulospiculatus Coral- Vs macroalgal-DOM SOX10
Study: PMC9520939
